microRNA set: SNHG17
Species: Homo sapiens
Database: miEAA, NPInter precursor

microRNAs (2):
hsa-mir-6766, hsa-mir-29c
